regulation of cell migration
Gallus gallus, Gene Ontology annotations

Any process that modulates the frequency, rate or extent of cell migration.

Identifier: GO:0030334
Parent terms: is a regulation of cell motility
Regulates: regulates cell migration
Child terms with annotated genes: regulation of leukocyte migration (81); regulation of endothelial cell migration (87); regulation of epithelial cell migration (37); regulation of fibroblast migration (17); regulation of smooth muscle cell migration (18); positive regulation of cell migration (277); negative regulation of cell migration (113); regulation of cell migration involved in somitogenic axis elongation (1); regulation of wound healing, spreading of epidermal cells (7); regulation of glial cell migration (5); regulation of substrate-dependent cell migration, cell attachment to substrate (3); regulation of cell chemotaxis to fibroblast growth factor (2); regulation of cardiac neural crest cell migration involved in outflow tract morphogenesis (3); regulation of mesenchymal stem cell migration (1); regulation of hematopoietic stem cell migration (1); regulation of metanephric mesenchymal cell migration (1); regulation of neuron migration (15)
Aspect: biological process
Further genes annotated only to more specific terms: 403
Evidence codes: IBA biological aspect of ancestor; IEA electronic annotation; ISS sequence or structural similarity

Genes annotated directly (3):
- TLDC1 (TBC/LysM-associated domain containing 1): involved in, IEA; ISS
- HACE1 (HECT domain and ankyrin repeat containing E3 ubiquitin protein ligase 1): involved in, ISS
- VCL (vinculin): involved in, ISS

Genes annotated directly: involved in, IEA (28):
ADGRG3, CRKL, ENPP2, ERBB4, FRMD5, KIF2A, LAMA1, LAMA2, LAMA3, LAMA4, LAMA5, MACF1, MGAT3, NEXN, NOTCH1, PLEKHG3, PRKX, RCC2, SPATA13, SRCIN1, SRGAP2, TBCCD1, TEK, THY1, TMIGD1,
TNN, TNR, TTBK2

Genes annotated directly: involved in, IBA (26):
- A0A8V0XH48
- ABI3 (ABI family member 3)
- AMOT (angiomotin)
- AMOTL1 (angiomotin like 1)
- AMOTL2 (angiomotin like 2)
- FGF1 (fibroblast growth factor 1)
- FGF10 (fibroblast growth factor 10)
- FGF16 (fibroblast growth factor 16)
- FGF19 (fibroblast growth factor 19)
- FGF2 (fibroblast growth factor 2)
- FGF20 (fibroblast growth factor 20)
- FGF22 (fibroblast growth factor 22)
- FGF23 (fibroblast growth factor 23)
- FGF3 (fibroblast growth factor 3)
- FGF4 (fibroblast growth factor 4)
- FGF6 (fibroblast growth factor 6)
- FGF8 (fibroblast growth factor 8)
- FGF9 (fibroblast growth factor 9)
- PLXNA1 (plexin A1)
- PLXNA4 (plexin A4)
- PLXNB2 (plexin B2)
- PLXNB3 (plexin B3)
- SST1 (somatostatin 1)
- TMSB15B (thymosin beta 15B)
- TMSB4B (thymosin beta 4B)
- TMSB4X (thymosin beta 4X)

Genes annotated directly: involved in, IBA; IEA (4):
PLXNA2, PLXND1, SLK, RAC1
